Organism: Homo sapiens
Source: Enrichr library TargetScan microRNA 2017
Set type: predicted targets of a microRNA
Resource: http://www.targetscan.org/

Genes (1821):
DCAF12, PAPOLG, HSPG2, PDPN, ZNF277, SEC22B, DPH3, UNC13B, MTR, NANP, CDC42EP1, CELSR1, PRKCB, ALDH1A3, DBF4, CHMP2A, ALG2, ANP32B, HOXD8, IFIT5, ZNF75D, TMEM217, ATRNL1, ISM1, SLC25A1,
GBP4, LARS2, SALL2, UVSSA, ADGRL4, TP53INP2, ZNF441, MKRN1, N4BP3, MR1, SOCS4, KLF12, MAK16, H3-3B, TRUB1, ZIC1, CHML, TYW1, ZNF398, CIAO1, DNMT3A, CD300LF, MAL2, SLC9A8, TSHZ3,
F9, TNRC6B, CXorf38, ZNF658, AKAP12, PLAG1, ZNF791, SHROOM4, OPRM1, STAG3L4, FAM216B, PGAP1, ATP8A1, FPGT, CFAP91, THAP1, EMB, OCRL, ZNF746, MAGT1, TMEM200B, SRL, SLC6A1, ZNF84, PRRG1,
MEDAG, SLC4A4, NFASC, ANGPTL2, CCND2, NXPH2, TIMM29, RARB, DCTN5, CORO2B, COQ9, CCNB1, KDSR, KCNIP4, SELENBP1, FMNL2, CYP4F3, PEX2, OR12D3, HOXA1, RRP15, DACH1, SIGLEC6, SPTSSA, AGBL3,
AFF1, CA8, HLA-DOA, CLIP4, SARM1, NCF2, LTN1, KRABD2, EVC, JMJD6, ZNF547, SBNO1, PABIR2, PNP, VMA21, DENND5A, ZBTB20, FLT1, NAT9, PPM1A, ATP11B, FCRL1, RNLS, TMPRSS4, RPP30,
CFTR, SLC2A12, BBS1, MS4A1, IRF2BP1, ECHDC2, ZNF470, ITIH6, NRBP2, ACTR5, OTULIN, FAM25G, GRIK2, CYP51A1, CAST, ENY2, ELMOD2, ZNF776, ACACB, PABPN1, NCOA3, LDLRAD4, CCRL2, SYN2, DNAJC25,
NIPA1, TSPYL1, MCFD2, DNAJB7, POTEM, ZNF445, TRIM39, CLMN, TENM4, XK, VPS37A, ADAMTS4, ABCG1, PCYOX1, ADCYAP1R1, COMMD2, AADACL3, CFAP57, UTRN, RUFY2, DDX23, HDAC2, VAT1, JAK1, IGDCC4,
ZFAT, CDO1, FBXO32, MSN, BCAP29, MPZL1, ZNF770, SPECC1L, ULBP1, JAK2, GLIPR1, MAN2A2, CLCN4, ZNF689, DMRT2, RIC8A, CD36, ABCD2, DUXA, USH2A, RET, ANKRD49, CLOCK, RRAGD, PBOV1,
SDR16C5, STOM, CRAMP1, FER, DNM1L, PHF24, TMEM120B, TSPYL5, APOOL, EPHA5, CTSB, PDPK1, XPO4, LHFPL6, ORC4, TMEM53, KCNIP2, GALNT16, SLC7A2, KLHL12, SLCO1A2, TRIM68, LY6S-AS1, BAAT, SP1,
C3orf62, ABCB8, CTPS2, ATP7A, MCM4, VPS13D, RAPGEF2, NUDT11, MTRF1L, PSEN1, KIAA0513, CD200, TRIM59, CPNE5, RALA, TARS3, CARNS1, COX19, GCSAM, SMG6, TADA2B, PALM2AKAP2, TRIM67, PTPRO, PRKAR2A,
FMO1, BMS1, RUNX2, ADAM10, SECISBP2L, BTNL9, ARHGEF9, ACKR4, GOSR2, MYOC, SOX9, MAF, KCNC1, DLGAP2, YTHDF1, CASP8, TRIM33, APLP2, GHRHR, ZNF783, PHACTR2, VAPA, TMPO, ZNF225, SLC25A12,
UHMK1, TRIM3, ARID2, HTN3, PAK5, ITGB3BP, SPTLC2, CD84, SPATA16, KCNJ16, SCGB1C1, MUC7, SFXN3, TUSC3, TRIM6, NDUFA10, SPRR2D, DBX2, SPRED2, CACHD1, KLRG1, SLC6A15, RASL10A, ELK1, ARF6,
KIF1B, ZNF662, ASCC1, DOK7, HEMK2, PRRC2C, RHOBTB3, CFAP161, RUFY4, GRB10, ALX3, TGFB3, ANKRD28, DHX33, PSG8, LRRC58, ATP2B2, CNNM3, PIK3IP1, TCL1A, WFDC13, TMCC1, MS4A15, CD40LG, PSG4,
NT5C1B, CMTR1, PCDH15, AMER1, ENTPD1, MATN2, GNA13, EXOC6, SLC16A6, KDM5B, HDAC4, HS2ST1, AK3, RUNX1T1, NEK8, CREBBP, PPIL6, ZFYVE21, TEAD1, MAGEA10, PIGB, NMUR1, SLC17A7, ARHGEF19, ZSWIM4,
ABI1, AQP4, USP31, RBAK, FLAD1, F11R, ATP11A, THAP8, GABRA4, TBC1D30, WDR82, PDE6D, SH3TC2, STPG4, OLFM4, TBX5, C5, SLC40A1, SMARCA5, TBC1D9, CDK6, ZNF589, SHC4, MDFIC, TAS2R20,
FBXW8, ZSWIM2, HPGDS, TBC1D20, MCTP1, RASAL2, RMDN3, ZFYVE28, CTDSPL, MTMR9, STX3, CYRIA, POLD3, ZNF382, DCC, GNRHR, KCNE3, SEZ6L, FOXF2, TRIM5, PRPF39, TSEN34, CHKA, CABLES2, USP33,
LMO3, TRIM38, SOS1, ZNF211, VPS45, MAPK10, TECRL, DSTYK, GALNT12, UNC13D, DCAF8, ATP11AUN, PROM1, DNAJB9, NEGR1, SLC2A4RG, PISD, GRIN2A, TLCD4, LIMS1, AIDA, AKAP19, ERI2, PDE11A, FAM25C,
EBI3, CYP26A1, DMRTC2, SPIN1, LRP2BP, GAS1, PHTF2, NT5DC3, CTIF, PLA2G12A, PEG10, ATXN1L, TNFRSF9, SLC30A3, RAB3B, PI15, RSAD1, SEMA4B, EI24, TMEM135, FGF2, MAP3K13, CEP63, CLCF1, EXOSC2,
ADAMTS17, KRTAP3-3, PLEKHA5, TRHDE, ZNF24, WASF2, GRIP1, FIGNL1, NSMAF, ZNF185, ZNF793, ATXN7L1, TFCP2, SYTL4, TMEM200A, RGS2, SFRP1, TPRG1L, WIPF2, KTI12, TUSC2, DCSTAMP, WNT2, PCDH18, USP8,
RIOK2, MRO, CUL3, SH3GLB1, KAT6A, FRA10AC1, GAGE1, EFTUD2, REPS1, MIMS2, CCBE1, SYT1, DDX60L, PPP2R5D, SLC2A13, CYP2B6, TMBIM6, RGS6, ARHGAP27, PGM3, LOXL4, ZNF304, CCDC126, LNPK, PCMTD1,
PDZD8, C15orf62, CPAP, LUZP1, MUC6, RTL10, CYP3A5, PARD3B, UBL3, GABRP, DENND1B, TEAD2, MLF2, KCNA5, BLOC1S2, APOL1, ATP13A3, CALD1, WDR36, RIC3, HTN1, PHLPP2, SYPL1, ILK, CHSY3,
TRIL, SKAP2, IRF6, ZNF250, HBEGF, ATG12, ADIPOR2, ARPP21, FOXI1, ATG2B, MAP3K3, GNG3, RIMS3, HEMGN, MYOCD, COG1, TTC3, GPR37L1, ABI2, EFS, NCOA5, PLEKHB1, SLC25A20, IL33, PRR32,
TMEM98, DBT, ARL5B, SLC38A1, ALDOC, CHRAC1, UBR2, MECP2, SPRR2B, ERMN, PSMB2, COL23A1, EPOR, ITPKB, NLGN4Y, HAPLN4, PRH2, PCTP, GNAL, STAT1, PARP9, XPNPEP3, RORC, NR1D2, KDM7A,
FBRS, HLA-DRB3, PTPN3, SMC1A, CADM2, NAALADL1, LZTFL1, RICTOR, TGFBR3, KIAA0753, PLEKHA2, U2SURP, USP49, RIMKLA, LRRC2, KCNJ10, CLDN18, LRRC41, PDAP1, CDCP1, SLC25A44, LRRC15, FGF12, ARL17A, RCOR1,
UBE2D4, MCM10, SPIRE1, SLAIN2, RAB5B, APBB2, ZNF554, EIF2A, ZCCHC9, DNAJB5, DDX52, ATP6V1C1, ZNF548, ATP8B2, DYNAP, SLC46A1, HMGB1, SPSB2, ELAC1, ENOSF1, SLC30A5, TMT1B, FAM25BP, ZNF557, RGS17,
RASGRF1, PPARA, GPATCH3, ERBB4, SLC30A2, CTTN, EYS, RAB3IP, ETNK1, UVRAG, DOCK1, MBL2, YBX3, MAGI3, TYW5, C21orf58, SYT11, COPS7B, PRKRA, CLINT1, TMOD1, ERC1, CDK13, FGD6, DPYD,
KCNMB3, KCNK5, ZNF695, SNRNP200, PNMA3, PPP1R15B, SLAIN1, AMACR, PDZK1IP1, ZNF497, NHSL1, CAMK2D, MPLKIP, AGPAT4, SPOPL, GJD3, TMEM169, PSMD7, CFAP300, CDHR1, TRIM36, ARHGEF10, C1GALT1, TBCC, TPMT,
OSMR, RNF150, RBM23, NTRK2, VPS13B, SLC7A1, RRM2, CALML4, SIM2, TMEM184C, PDZD2, SCD, ARNT2, ACTC1, C21orf91, MEIOC, ARRB1, POLI, HYCC2, BTBD7, GRSF1, THG1L, ZNF678, SAP130, PABPC5,
ST13, QKI, MYCT1, NAP1L1, TFRC, ZNF563, STAP1, SIX3, SNRPD1, EDARADD, MBOAT2, RGS3, RPL27A, PI4KB, ZKSCAN3, CISD1, ADAT2, CAPN1, PAFAH1B2, SPIRE2, THRAP3, B4GALT5, NANOS1, CSRNP3, CENPO,
TRMT10A, SNX18, HDAC7, NCEH1, EIF4E3, CD302, TMEM106B, C1orf198, SSH1, THAP5, PIWIL3, YTHDF3, EIF5A2, PRELID1, ZNF587, WDR7, SRGAP3, TRIM45, GNL3L, XDH, PRKACB, COG3, CADM3, SGCB, BEAN1,
SCN2A, SNX21, GOLGA6L1, SYT16, COA7, CD93, DNAJA2, CACNA1B, SELENOT, AJAP1, ADO, MCTS1, TENT4B, TOR1AIP2, DNMT1, PPP1R2, SARS1, CERS6, L3MBTL2, ELF4, SBF2, SLC5A3, MBD2, FXN, JAK3,
LOXL1, SLC35E1, TNFSF15, HPSE, AKAP6, EHD1, RBMS3, OPALIN, PTCD3, SHISA3, FAIM2, PLEKHA3, BCAT1, HBS1L, PBX1, RANBP10, ATIC, ARHGAP32, RBM18, CCDC6, PTHLH, TNFSF14, RAB8A, TFPI, SMAD4,
RBM8A, LRRTM2, SPAG9, KSR2, GID8, AKAP5, DCAF17, FBXO33, KRT16, CYB5R4, EIF1AD, LRBA, IFT70A, PEAK1, TIGD4, ZBTB11, MFRP, KITLG, DNMT3B, MON2, BNIP3L, SMOC1, CLASP2, FAM120AOS, SRRM1,
PAG1, TTLL2, KCNN3, CENPN, SRI, OR7D2, YWHAZ, TM2D2, LGSN, POLR3F, FGD1, BCL2L2-PABPN1, PRRC2B, NFXL1, PLEKHH1, GPX3, SF3B6, TBC1D5, CLEC10A, ITGA2, DIDO1, MOB3B, NRK, FKTN, BICDL1,
EFCAB13, ZFHX2, DEPTOR, C22orf23, SELP, KLHL17, MED31, DLG1, TP63, LINGO4, KANSL1L, EIF3C, SEPTIN3, GALNT1, LEP, CNTN1, FGD2, TRIM14, INPP4A, PHF8, SPATA6, OBP2A, ZC3H11A, SUPT4H1, TNK1,
RAB33B, SLC12A6, GAS7, SRP19, EHF, ADARB2, BMPR2, GINS1, PCP4L1, CEP126, SNX19, PLEKHA1, SPRY3, RABL2B, TDRKH, TKFC, ST6GALNAC1, DAGLA, TPD52, ZFP14, VPS4B, HIC1, UCP2, PCDHB4, ABCB5,
TMEM144, AP3M1, TUT7, SIRPA, YOD1, RNF170, KIRREL3, NFIA, DCUN1D4, FBXL5, ANTXR2, LY75-CD302, AHCYL1, ACOX1, SEC23A, ARL5A, TRAF6, ETV1, DNAJB2, FCRL5, LRRC27, SYT2, JPH2, RABL2A, SCNM1,
IL16, EPCIP, LPCAT3, RASL12, RSPO2, WDR55, HIF1AN, SPAG1, USP42, VGLL3, PROK1, ZNF586, TAF1, AFF2, ERV3-1, ITCH, PASD1, TK2, PIM2, TPRG1, RBBP4, EIF1AX, LHFPL1, MMAB, HR,
INTS6L, CRTAP, APCDD1L, CRACR2A, PRMT2, MPEG1, LRPAP1, OSBP2, GAB2, RNASE13, SACK1H, ICE2, FMNL3, HECTD3, C2orf68, CDHR2, MYL1, TCF3, WDR26, NSRP1, TNFRSF14, LAMTOR3, SIRPB2, NHLRC1, STARD13,
DCAF7, GRIA4, CLEC2D, PTPRK, TRIM44, SHMT2, NUAK1, MID1, GABRA6, ITGA4, B3GNT9, PGBD5, PSMC2, TJP2, PLCL1, STX11, TTC33, MYRIP, ITGB8, CAMK1, CLPTM1, SNX31, GDA, SNRPB, LPL,
GM2A, CGGBP1, CHUK, SEC14L2, AK2, ARHGEF28, KLHDC7A, SYNGAP1, MBNL1, ZBTB24, CTDSPL2, PPP2R2C, CENPB, CAMKK1, TENT4A, PRKCA, HLF, FOXP1, KCNH4, FREM1, MOXD1, ARSB, PAPPA2, EPHA6, IL23A,
PRRG4, GDI2, NCAPG, GPR180, WDHD1, LRRK2, PDK1, PER3, CREB3L2, SEMA6D, ZC3H12B, CXCL16, CAB39L, B4GALT1, INTS6, CD200R1, DOT1L, ALX1, ZNF417, COBL, MS4A7, GATD3, ZMYND11, CSDC2, IPO9,
RCBTB2, HELZ, HNF4G, CMTM6, HSPA12A, STK24, CRISPLD2, SAMD4A, TRAF3, CDC14A, XPNPEP2, DUOX2, BRWD3, CAPZA1, LANCL3, HNRNPDL, POU2AF3, EPHA10, USP32, IRAG1, TRIP11, NPAP1, GRIA1, AIRIM, H2BC18,
KCNQ3, FUS, UBN2, B3GNT5, ERI1, SLITRK3, ST8SIA3, C1QTNF7, MBLAC2, NAV3, PHC3, ZNF704, HDAC5, SCRN1, PRLR, PTP4A1, CYP24A1, OPCML, EGR2, DGKE, MMP14, PAX8, TET2, MSANTD3-TMEFF1, SFTPB,
SRSF4, TPGS2, SLC35B4, RAVER2, SPDYE5, RUNX1, FLVCR1, BNC2, TRIM9, LACTB2, CLDND1, MTDH, NETO2, TBX18, SLC19A4P, METTL6, PLEKHG1, CSMD1, SEMA3E, ACOT13, SMAGP, GNG12, MAPK13, ZNF561, ERCC4,
DTD1, UBXN2B, SPATA13, RCVRN, MANEAL, LAMP3, ZNF213, FAM111B, MSTN, USP47, L1CAM, CYP46A1, REEP3, IL33R, PWWP2A, OSBPL8, MSL3, CAPRIN1, STN1, IQCK, HSD17B11, FCHO2, SERF2, EML6, CCDC30,
C2CD4A, WSCD2, FBXO3, SEC14L5, BCLAF3, RIBC1, IFNAR1, ADAM21, ANKRD13C, UNC5D, NHEJ1, ADAT1, TRIM25, SDK2, DESI1, XRCC5, SRR, RS1, COX15, WDR81, SV2B, LDOC1, SPSB1, LONRF2, LRATD2,
PPP1R13L, RCHY1, TSTD2, ZNF431, BRWD1, SNRNP48, WNK3, RAB8B, SLC24A4, CREB1, ZNF451, CXCR5, GLG1, B3GAT3, GNAO1, MYO3B, CCNI2, SEC23IP, ZNF714, PCGF6, HCFC2, ALS2, RINL, PDLIM3, DOCK9,
WSB2, ATRIP, SYNJ2, ARG1, AIFM2, KIAA1143, SCN3A, SPACA9, STPG1, LYPD6, LSAMP, TJP1, DDTL, PCDH11Y, RNF180, NDRG3, LARP7, TENT2, MRTFB, ADGRL3, LINC02694, EPAS1, LYVE1, ADCY6, DYRK2,
REPS2, GTF3C2, NAA15, MAP4K4, MIER1, KCNE1, SERP1, FAM8A1, ASPH, GGCX, BEND2, HAUS3, WDR41, NFX1, ACER3, SMAD9, PDZRN3, EPPIN, AREL1, SPTB, SAMTOR, AKAP8, WNK1, NEMP2, GOLGA6L6,
NMNAT2, LINC02872, NSL1, STIL, MTMR10, CPNE3, FAM153B, GCC2, PSKH1, TAFA1, PLCXD3, TLL1, SAXO6, PHACTR4, LINGO2, ZNF670, AGPS, KDM8, TTC4, DFFB, INPP5A, CAMKV, KIAA1755, FAM25A, SNAP23,
PSME3, MFSD12, AQP2, SLC6A14, CLCN5, ADRA1D, GABRB3, PRTG, C8orf34, FNDC3B, KLF9, PGRMC2, ADD3, RNF8, LAMC1, CD109, CLDN2, WWC3, LPCAT2, MUC20, ZC3H7B, FAM124A, FZD4, LMNTD1, MCTP2,
ZBTB33, PAXBP1, SNAI2, PXMP4, MAP4K3, MRPL3, DST, FOXN3, ZNF208, AGFG1, LHFPL3, DPH6, DNAJC5G, ORAI2, STATH, CCDC93, HOXB7, SEMA5A, CLDN1, ANKRD40, ZWILCH, KPNA1, TCOF1, ADCY1, CYP26B1,
IFI44L, ING3, DHX9, OLR1, TMED7, ZC3H4, VSIR, TUFM, C1orf115, SLC35C1, G6PC1, UBE2L3, EIF3CL, PCLO, USP6, RBBP9, HHLA2, ACVR2B, SC5D, KLF8, KIF17, S100A11P1, RAD51D, ZNF780A, NUFIP2,
CD209, CAP2, FBXO36, ZNF655, SPOCK3, SIK3, RELT, TBC1D12, MCMBP, ARHGEF6, GARIN1A, OCLN, TCEAL6, AS3MT, HECW2, BDP1, KCNAB1, ADIPOQ, SH3BGRL2, MSRB3, USP13, FUNDC2, SPR, MILR1, ABCE1,
ELOA, MARCHF5, ZNF654, SENP1, SH2D4B, NYX, TRPS1, PHYHIPL, BCL2L2, SCN3B, GPR132, SNCA, KCTD12, ITPR2, COX18, MEGF10, PHAX, NFAT5, MOBP, C11orf91, TAB2, TMEM245, MTMR2, SYNPO2, MDM4,
PEX5, ADCY7, GREM1, SMCR8, ZNF608, ONECUT1, DMD, DIXDC1, SPEF1, ZC2HC1A, STRN, MAP6, PTPRM, CCL5, HIPK2, ANKRD2, EDDM3B, MYLK, ANKIB1, MAN2A1, ALDH3B2, CYP4F11, TRPV1, CRTC3, FAM20B,
NLGN4X, PERP, ENDOU, AMIGO2, ADGRF5, EVI2A, ZNF764, PPARGC1A, EPB41L4A, WDCP, SHOX, TMEM164, ZDHHC7, TXNDC17, PTPRD, RBM15B, MKLN1, FKBP5, PXT1, LIN28B, POMT2, DCX, EYA1, WDR33, CXCL9,
TMCO4, TRIM58, ZNF581, TNIK, TGOLN2, SRSF10, NDE1, KANSL3, MRPL30, TSPYL4, CACNA1E, CDC6, SEPTIN2, DIPK2B, DAZL, JPH1, MTARC1, APBA1, REG4, PSMA6, RNASE4, POLR2J, FNBP1L, POLH, ZNF148,
KCTD10, PAN2, NETO1, KCNH1, MYPN, TEX261, CDC37, SERPINB7, HMGCLL1, TYRO3, FAM185A, PPM1K, MACC1, CCNYL1, IPPK, DDR2, SLC28A1, MAP3K14, GRHL2, RAB38, MREG, DDIT4L, SLC25A4, FZD1, ENO4,
ZNF551, KRTAP22-2, SEPTIN6, FUT9, SUPT3H, TSPAN3, FAM199X, DCPH1, TAF9B, IL17RA, ESYT1, ADGRE2, ADK, SMIM3, CCR3, RUNDC3B, RPS24, SCN1A, BZW2, PAIP2B, DSG3, IER5L, ATXN1, CHST15, IRGQ,
SPRR2A, CUX1, STAMBP, OXTR, SBSPON, MC2R, GPR88, PTDSS1, PLAC4, OBP2B, FAM117B, NMD3, RPL36A-HNRNPH2, RORA, CELF3, TET3, MRPL53, CASP7, KCNB1, PLXND1, C4orf46, ANKFY1, CDON, ZNF585A, GATAD1,
FAM13B, CA13, SULF1, ASB16, FRS2, RBM7, MTFR1L, HAUS6, PML, AMD1, ARLN, HLCS, FMN1, LRTOMT, RAP2B, CLVS1, PPP2R1B, RIPPLY3, SHTN1, CD3G, RBM33, SEC62, XAF1, EIF2S2, HNRNPH2,
GAPT, CTNND2, SLC30A10, RHD, MCMDC2, GLYAT, CALHM1, YAF2, ZNF254, MRPL17, GALC, AGPAT5, C9orf57, SEL1L, SMU1, PTGS1, NKTR, GLI3, ZIK1, CCDC149, KDM3B, SCAMP5, SLC35F6, ADORA2B, GLUD2,
ZFAND1, SLC25A53, MBD5, SH3RF1, ANKRD12, SLC5A1, PALLD, PPP1R12B, TBCK, VPS54, SAMD12, WBP4, ST6GALNAC4, SOWAHA, PI4K2A, SPARC, GP5, NELL1, SCAI, S1PR2, PRC1, NFAM1, SLC9B2, SH3PXD2A, KLK6,
ILRUN, FAM219B, SLC7A5, ATL2, EIF4E, ZNF527, GTPBP2, KPNA4, OPHN1, ENKUR, TENT5D, CD59, SLC25A29, UBXN8, ZNF274, CEP135, TIMM22, TMEFF1, ZNF831, MSC, KCNA1, LCN1, CD37, CLSPN, WDR20,
MAPK3, SPART, IQCE, FAM169A, PLEKHB2, MBP, AP1S3, RBM41, ZNF420, MEOX2, CCDC127, EHD2, SPTY2D1, IRS1, ST3GAL6, TBC1D24, NECTIN4, SYNCRIP, PLXNA2, MAPKBP1, GRM4, ASXL3, REXO1L1P, ZNF396, STRN3,
SMAP1, ZNF578, NMT2, C12orf43, C9orf163, MED4, MS4A14, SLC9A1, NELL2, CXADR, GALNT9, ZMYM2, DNAJC5B, TCERG1, DPY19L4, ZNF81, NWD2, PIGK, ZCCHC14, WNT2B, LRP12, UAP1L1, TMED5, CACUL1, ACVRL1,
DAPK2, FOXK1, STARD9, RNF14, ZNF121, CD1D, PGM2L1, PDLIM5, RAB11FIP2, SP100, ZNF780B, TMED10, PDZD7, MANEA, LITAF, SETD7, SMCO3, HYAL2, DCP2, ADRA2C, MEGF9, ANKDD1A, SCNN1G, ZCCHC2, SEC63,
FYRD1, PARP16, MTUS1, SLC5A8, HP1BP3, ACTR1A, G0S2, ERG, NOL9, FBXO41, ASAP3, ELMO1, RCAN1, PARP1, CYP8B1, PCMTD2, IFT80, AK4, PCDH11X, TAOK1, EDA2R, NOTCH3, ZNF618, PURG, TBCEL,
CCL22, TMT1A, ZNF146, SLC66A1, GCM1, TRIM2, FRMPD4, ZNF805, ODF2, MLEC, CLXN, MRAS, TDP2, NAAA, DCUN1D5, TAF8, DNAJB4, IL6ST, KDR, SYNC, CYFIP2, ZXDC, PPFIBP1, NUDCD1, TP53INP1,
CTCF, HMOX2, EMP1, ATF7, FAM131B, OGFOD2, METTL8, WWOX, FAM219A, ANKRD10, CSRNP2, SORL1, PDK3, PDCD7, GLIPR2, ABHD13, GNB4, SEC24A, ARL15, CIMAP3, DTNA, ELK4, FGFR1, IYD, TYW1B,
HTR3C, MAGIX, KCNH8, DNAJC16, GPC6, CSN2, BCLAF1, SIRT5, CXCL11, XYLT1, GXYLT1, RIPK1, ITGAD, PLXNA4, LMX1B, TENM1, SNX9, TOM1L1, NUDT12, MMP24, INIP

Gene set: hsa-miR-4536
